ATP-binding cassette (ABC) transporter complex
Saccharomyces cerevisiae S288C, Gene Ontology annotations

A complex for the transport of metabolites into and out of the cell, typically comprised of four domains; two membrane-associated domains and two ATP-binding domains at the intracellular face of the membrane, that form a central pore through the plasma membrane. Each of the four core domains may be encoded as a separate polypeptide or the domains can be fused in any one of a number of ways into multidomain polypeptides. In Bacteria and Archaebacteria, ABC transporters also include substrate binding proteins to bind substrate external to the cytoplasm and deliver it to the transporter.

Identifier: GO:0043190
Parent terms: is a ATPase dependent transmembrane transport complex; is a plasma membrane protein complex
Aspect: cellular component
Evidence codes: IPI physical interaction

Genes annotated directly (2):
- PXA1 (ATP-binding cassette long-chain fatty acid transporter PXA1): part of, IPI PMID:25118695
- PXA2 (ATP-binding cassette long-chain fatty acid transporter PXA2): part of, IPI PMID:25118695
